Set: NOSTRIN
Species: Homo sapiens
Database: Harmonizome dataset Pathway Commons Protein-Protein Interactions
Description: nitric oxide synthase trafficking. Nitric oxide (NO) is a potent mediator in biologic processes such as neurotransmission, inflammatory response, and vascular homeostasis. NOSTRIN binds the enzyme responsible for NO production, endothelial NO synthase (ENOS; MIM 163729), and triggers the translocation of ENOS from the plasma membrane to vesicle-like subcellular structures, thereby attenuating ENOS-dependent NO production.[supplied by OMIM, Apr 2004] (NCBI Entrez Gene Database, 115677)
Link: http://www.ncbi.nlm.nih.gov/gene/115677
Set type: interacting protein
Association: protein-protein associations from low-throughput or high-throughput protein-protein interaction data
Measurement: association by data aggregation

Genes (10):
- CDC42 (cell division cycle 42)
- SOS1 (SOS Ras/Rac guanine nucleotide exchange factor 1)
- TULP3 (TUB like protein 3)
- KDM1A (lysine demethylase 1A)
- DNM1 (dynamin 1)
- FGFR1 (fibroblast growth factor receptor 1)
- APC (APC regulator of Wnt signaling pathway)
- NOS3 (nitric oxide synthase 3)
- PRMT6 (protein arginine methyltransferase 6)
- RAC1 (Rac family small GTPase 1)
